microRNA set: SSSCA1
Species: Homo sapiens
Database: miEAA, NPInter precursor

microRNAs (1):
- hsa-mir-320a
